# positive regulation of neuroblast proliferation (GO:0002052)

Organism: Drosophila melanogaster
Source: FlyEnrichr library GO Biological Process 2018
Set type: genes annotated to a Gene Ontology biological process

Genes (12):
pros, dpn, klu, aPKC, N, bun, Dap160, Fmr1, E(spl)mgamma-HLH, E(spl)mbeta-HLH, zld, E(spl)m3-HLH
